Organism: Danio rerio
Source: Alliance of Genome Resources disease annotations
Evidence codes: IEA electronic annotation

Associated genes (1):
- dsc2l (desmocollin 2 like): implicated via orthology, IEA based on DSC2 (Hsa)

Disease: arrhythmogenic right ventricular dysplasia 11
An arrhythmogenic right ventricular dysplasia that has material basis in heterozygous mutation in the desmocollin-2 gene (DSC2) on chromosome 18q.
Identifier: DOID:0110082
Synonyms: ARRHYTHMOGENIC RIGHT VENTRICULAR CARDIOMYOPATHY, TYPE 11; ARVC11; ARVD11; familial arrhythmogenic right ventricular dysplasia 11; familial arrhythmogenic right ventricular dysplasia 11, and mild palmoplantar keratoderma with or without woolly hair; familial arrhythmogenic right ventricular dysplasia 11, with mild palmoplantar keratoderma and woolly hair
Parent terms: is a arrhythmogenic right ventricular cardiomyopathy
